Curated gene-disease associations, Comparative Toxicogenomics Database
Organism: Homo sapiens

EHLERS-DANLOS SYNDROME, KYPHOSCOLIOTIC TYPE, 2: FKBP14 (OMIM 614557)
EHLERS-DANLOS SYNDROME, MUSCULOCONTRACTURAL TYPE, 2: DSE (OMIM 615539)
EHLERS-DANLOS SYNDROME, PERIODONTAL TYPE, 2: C1S (OMIM 617174)
ENCEPHALOPATHY DUE TO DEFECTIVE MITOCHONDRIAL AND PEROXISOMAL FISSION 1: DNM1L (OMIM 614388)
ENCEPHALOPATHY DUE TO DEFECTIVE MITOCHONDRIAL AND PEROXISOMAL FISSION 2: MFF (OMIM 617086)
ENCEPHALOPATHY, ACUTE, INFECTION-INDUCED, SUSCEPTIBILITY TO, 3: RANBP2 (OMIM 608033)
ENCEPHALOPATHY, ACUTE, INFECTION-INDUCED, SUSCEPTIBILITY TO, 4: CPT2 (OMIM 614212)
ENCEPHALOPATHY, PROGRESSIVE, EARLY-ONSET, WITH BRAIN ATROPHY AND THIN CORPUS CALLOSUM: TBCD (PMID 27666370, 27666374)
ENCEPHALOPATHY, PROGRESSIVE, EARLY-ONSET, WITH BRAIN EDEMA AND/OR LEUKOENCEPHALOPATHY, 1: NAXE (OMIM 617186)
ENCEPHALOPATHY, PROGRESSIVE, WITH AMYOTROPHY AND OPTIC ATROPHY: TBCE (OMIM 617207)
ENCEPHALOPATHY, PROGRESSIVE, WITH OR WITHOUT LIPODYSTROPHY: BSCL2 (OMIM 615924)
EPIDERMOLYSIS BULLOSA SIMPLEX 5D, GENERALIZED INTERMEDIATE, AUTOSOMAL RECESSIVE: PLEC (OMIM 616487)
EPIDERMOLYSIS BULLOSA SIMPLEX 6, GENERALIZED INTERMEDIATE, WITH OR WITHOUT CARDIOMYOPATHY: KLHL24 (OMIM 617294)
EPIDERMOLYSIS BULLOSA, JUNCTIONAL 7, WITH INTERSTITIAL LUNG DISEASE AND NEPHROTIC SYNDROME: ITGA3 (OMIM 614748)
EPILEPSY, EARLY-ONSET, 5, WITH OR WITHOUT DEVELOPMENTAL DELAY: CNTN2 (OMIM 615400)
EPILEPSY, FAMILIAL TEMPORAL LOBE, 1: LGI1 (OMIM 600512); MICAL1 (OMIM 600512); RELN (OMIM 600512)
EPILEPSY, FAMILIAL TEMPORAL LOBE, 5: CPA6 (OMIM 614417)
EPILEPSY, FAMILIAL TEMPORAL LOBE, 7: RELN (OMIM 616436)
EPILEPSY, FAMILIAL TEMPORAL LOBE, 8: GAL (OMIM 616461)
EPILEPSY, FOCAL, WITH SPEECH DISORDER AND WITH OR WITHOUT IMPAIRED INTELLECTUAL DEVELOPMENT: GRIN2A (OMIM 245570)
EPILEPSY, NOCTURNAL FRONTAL LOBE, 5: KCNT1 (OMIM 615005)
EPILEPSY, PROGRESSIVE MYOCLONIC, 3, WITH OR WITHOUT INTRACELLULAR INCLUSIONS: KCTD7 (OMIM 611726)
EPILEPSY, PROGRESSIVE MYOCLONIC, 4, WITH OR WITHOUT RENAL FAILURE: SCARB2 (OMIM 254900)
EPIPHYSEAL CHONDRODYSPLASIA, MIURA TYPE: NPR2 (OMIM 615923)
EPIPHYSEAL DYSPLASIA, MULTIPLE, 6: COL9A1 (OMIM 614135)
EPISODIC PAIN SYNDROME, FAMILIAL, 1: TRPA1 (OMIM 615040)
EPISODIC PAIN SYNDROME, FAMILIAL, 2: SCN10A (OMIM 615551)
EPISODIC PAIN SYNDROME, FAMILIAL, 3: SCN11A (OMIM 615552)
EPSTEIN-BARR VIRUS INSERTION SITE 1: EBVS1 (OMIM 132850)
ERYTHROCYTOSIS, FAMILIAL, 8: BPGM (OMIM 222800)
ERYTHRODERMA, CONGENITAL, WITH PALMOPLANTAR KERATODERMA, HYPOTRICHOSIS, AND HYPER-IgE: DSG1 (OMIM 615508)
EVEN-PLUS SYNDROME: HSPA9 (OMIM 616854)
EXOSTOSES, MULTIPLE, TYPE I: EXT1 (OMIM 133700)
EXOSTOSES, MULTIPLE, TYPE II: EXT2 (OMIM 133701)
EXUDATIVE VITREORETINOPATHY 2, X-LINKED: NDP (OMIM 305390)
EXUDATIVE VITREORETINOPATHY 6: ZNF408 (OMIM 616468)
Ear Diseases: SLC26A2 (PMID 18925670)
Early-onset ataxia with oculomotor apraxia and hypoalbuminemia: APTX (OMIM 208920)
Echinococcosis: ALB (PMID 24270252); HBB (PMID 24270252); TF (PMID 24270252)
Ectodermal Dysplasia 1, Anhidrotic: EDA (OMIM 305100)
